PD217589
Homo sapiens, Probes & Drugs

Targets (5):
- AMPC: biochemical pActivity 4.35
- CA12 (carbonic anhydrase 12): biochemical pActivity 7.55
- CA2 (carbonic anhydrase 2): biochemical pActivity 7.42
- CA9 (carbonic anhydrase 9): biochemical pActivity 6.7
- GAA (alpha glucosidase): biochemical pActivity 4.45
